# L-arabinitol 2-dehydrogenase activity

Organism: Candida tropicalis MYA-3404
Source: Gene Ontology annotations
Aspect: molecular function
Evidence codes: IEA electronic annotation

Catalysis of the reaction: L-arabinitol + NAD+ = L-ribulose + H+ + NADH.

Genes annotated directly (1):
- ARD (Ardp): enables, IEA

Identifier: GO:0047002
Synonyms: L-arabinitol 2-dehydrogenase (ribulose forming) activity
Parent terms: is a oxidoreductase activity, acting on the CH-OH group of donors, NAD or NADP as acceptor
